fatty acid beta-oxidation using acyl-CoA dehydrogenase
Danio rerio, Gene Ontology annotations

A fatty acid beta-oxidation pathway in which the initial step of each oxidation cycle, which converts an acyl-CoA to a trans-2-enoyl-CoA, is catalyzed by acyl-CoA dehydrogenase; the electrons removed by oxidation pass through the respiratory chain to oxygen and leave H2O as the product. Fatty acid beta-oxidation begins with the addition of coenzyme A to a fatty acid, and ends when only two or three carbons remain (as acetyl-CoA or propionyl-CoA respectively).

Identifier: GO:0033539
Parent terms: is a fatty acid beta-oxidation
Aspect: biological process
Evidence codes: IBA biological aspect of ancestor; IEA electronic annotation

Genes annotated directly (1):
- acadm (acyl-CoA dehydrogenase medium chain): involved in, IBA; IEA
